Organism: Homo sapiens
Source: DisGeNET, all sources
Class: Mental or Behavioral Dysfunction

Score 0.1 to 0.3 (6):
- GPC6 (glypican 6)
- NKAIN2 (sodium/potassium transporting ATPase interacting 2)
- MDGA2 (MAM domain containing glycosylphosphatidylinositol anchor 2)
- BDNF (brain derived neurotrophic factor)
- COMT (catechol-O-methyltransferase)
- SLC6A4 (solute carrier family 6 member 4)

Score below 0.1, mostly text-mined (135):
- APOE (apolipoprotein E)
- DRD4 (dopamine receptor D4)
- CRP (C-reactive protein)
- DRD2 (dopamine receptor D2)
- MAOA (monoamine oxidase A)
- TCN1 (transcobalamin 1)
- LXN (latexin)
- HTR1A (5-hydroxytryptamine receptor 1A)
- IL6 (interleukin 6)
- SLC6A3 (solute carrier family 6 member 3)
- LOC110806262
- CHRNA5 (cholinergic receptor nicotinic alpha 5 subunit)
- KRT7 (keratin 7)
- NR3C2 (nuclear receptor subfamily 3 group C member 2)
- NF2 (NF2, moesin-ezrin-radixin like (MERLIN) tumor suppressor)
- OPRM1 (opioid receptor mu 1)
- OXTR (oxytocin receptor)
- TAL1 (TAL bHLH transcription factor 1, erythroid differentiation factor)
- TFPI (tissue factor pathway inhibitor)
- SCLY (selenocysteine lyase)
- TPH2 (tryptophan hydroxylase 2)
- PSS (Potocki-Shaffer syndrome)
- ABO (ABO, alpha 1-3-N-acetylgalactosaminyltransferase and alpha 1-3-galactosyltransferase)
- ADSL (adenylosuccinate lyase)
- AR (androgen receptor)
- ARR3 (arrestin 3)
- ASCL1 (achaete-scute family bHLH transcription factor 1)
- ATP7A (ATPase copper transporting alpha)
- AVPR1A (arginine vasopressin receptor 1A)
- AZU1 (azurocidin 1)
- BLK (BLK proto-oncogene, Src family tyrosine kinase)
- CAD (carbamoyl-phosphate synthetase 2, aspartate transcarbamylase, and dihydroorotase)
- CASR (calcium sensing receptor)
- CD38 (CD38 molecule)
- CDH13 (cadherin 13)
- CDK6 (cyclin dependent kinase 6)
- CHRNA3 (cholinergic receptor nicotinic alpha 3 subunit)
- CHRNA7 (cholinergic receptor nicotinic alpha 7 subunit)
- CLU (clusterin)
- CNR1 (cannabinoid receptor 1)
- CRHR1 (corticotropin releasing hormone receptor 1)
- CSTB (cystatin B)
- CXADR (CXADR cell adhesion molecule)
- CYP2A6 (cytochrome P450 family 2 subfamily A member 6)
- DBH (dopamine beta-hydroxylase)
- ACE (angiotensin I converting enzyme)
- DNAH8 (dynein axonemal heavy chain 8)
- DRD1 (dopamine receptor D1)
- DRD3 (dopamine receptor D3)
- DYRK1A (dual specificity tyrosine phosphorylation regulated kinase 1A)
- F9 (coagulation factor IX)
- FKBP5 (FKBP prolyl isomerase 5)
- GABRA6 (gamma-aminobutyric acid type A receptor subunit alpha6)
- GAD2 (glutamate decarboxylase 2)
- GRIN2B (glutamate ionotropic receptor NMDA type subunit 2B)
- GRM7 (glutamate metabotropic receptor 7)
- GYPA (glycophorin A (MNS blood group))
- NRG1 (neuregulin 1)
- HSD11B1 (hydroxysteroid 11-beta dehydrogenase 1)
- IFNG (interferon gamma)
- IL2 (interleukin 2)
- IL4 (interleukin 4)
- IL5 (interleukin 5)
- IL10 (interleukin 10)
- IL13 (interleukin 13)
- ITGAM (integrin subunit alpha M)
- ITK (IL2 inducible T cell kinase)
- L1CAM (L1 cell adhesion molecule)
- LTA (lymphotoxin alpha)
- MMP9 (matrix metallopeptidase 9)
- MPO (myeloperoxidase)
- MSRA (methionine sulfoxide reductase A)
- MTHFR (methylenetetrahydrofolate reductase)
- NOS1 (nitric oxide synthase 1)
- NPY (neuropeptide Y)
- OXT (oxytocin/neurophysin I prepropeptide)
- P2RX7 (purinergic receptor P2X 7)
- PDE4D (phosphodiesterase 4D)
- PENK (proenkephalin)
- PNN (pinin, desmosome associated protein)
- PRB1 (proline rich protein BstNI subfamily 1)
- PRKAR1A (protein kinase cAMP-dependent type I regulatory subunit alpha)
- PRL (prolactin)
- TAS2R38 (taste 2 receptor member 38)
- PTCH1 (patched 1)
- PTPN12 (protein tyrosine phosphatase non-receptor type 12)
- RET (ret proto-oncogene)
- RPS29 (ribosomal protein S29)
- RXRG (retinoid X receptor gamma)
- SHBG (sex hormone binding globulin)
- SNAP25 (synaptosome associated protein 25)
- SNCA (synuclein alpha)
- SPG7 (SPG7 matrix AAA peptidase subunit, paraplegin)
- THAS (thoracoabdominal syndrome)
- TNF (tumor necrosis factor)
- XBP1 (X-box binding protein 1)
- CCDC6 (coiled-coil domain containing 6)
- H2BC9 (H2B clustered histone 9)
- SRPX (sushi repeat containing protein X-linked)
- LMO4 (LIM domain only 4)
- SELENBP1 (selenium binding protein 1)
- MTA2 (metastasis associated 1 family member 2)
- MAGI1 (membrane associated guanylate kinase, WW and PDZ domain containing 1)
- MFHAS1 (multifunctional ROCO family signaling regulator 1)
- CHST3 (carbohydrate sulfotransferase 3)
- WSCD2 (WSC domain sialate O sulfotransferase 2)
- NR1I3 (nuclear receptor subfamily 1 group I member 3)
- TRIM13 (tripartite motif containing 13)
- TACC2 (transforming acidic coiled-coil containing protein 2)
- KLHL2 (kelch like family member 2)
- MTCL1 (microtubule crosslinking factor 1)
- SPDEF (SAM pointed domain containing ETS transcription factor)
- SOSTDC1 (sclerostin domain containing 1)
- CNTNAP2 (contactin associated protein 2)
- CCHCR1 (coiled-coil alpha-helical rod protein 1)
- BPNT2 (3'(2'), 5'-bisphosphate nucleotidase 2)
- ASH1L (ASH1 like histone lysine methyltransferase)
- CDH23 (cadherin related 23)
- PCDH15 (protocadherin related 15)
- MCPH1 (microcephalin 1)
- L3MBTL2 (L3MBTL histone methyl-lysine binding protein 2)
- DTNBP1 (dystrobrevin binding protein 1)
- LINC02210 (long independently transcribed non-coding RNA 2210)
- PRAG1 (PEAK1 related, kinase-activating pseudokinase 1)
- ANKK1 (ankyrin repeat and kinase domain containing 1)
- LRRC57 (leucine rich repeat containing 57)
- KANSL1 (KAT8 regulatory NSL complex subunit 1)
- XKR6 (XK related 6)
- ARSI (arylsulfatase family member I)
- MCIDAS (multiciliate differentiation and DNA synthesis associated cell cycle protein)
- LCE3C (late cornified envelope 3C)
- TMPRSS9 (transmembrane serine protease 9)
- MDD1 (Major depressive disorder)
- CXADRP1 (CXADR pseudogene 1)
- ARF2P (ARF GTPase 2, pseudogene)

Disease: NEUROTICISM
UMLS: C1842981
